Gene set: mmu-miR-409-5p
Species: Mus musculus
Database: Enrichr library TargetScan microRNA 2017
Set type: predicted targets of a microRNA
Resource: http://www.targetscan.org/

Genes (1118):
Abat, Abhd6, Acbd3, Actr8, Acvr2a, Adam10, Adam12, Adamts10, Adamts2, Adamts6, Adat1, Adat2, Adcy1, Adcy6, Add2, Adgra2, Adgrf2, Adi1, Adm2, Ado, Adra2b, Agfg1, Ago1, Agps, Ahnak2,
Aif1l, Airim, Akap1, Akirin2, Alcam, Aldh1a1, Aldh9a1, Alg13, Amer1, Amotl2, Anapc1, Angpt2, Angptl7, Ank, Ank3, Ankrd13c, Ankrd34c, Ankrd52, Antxr2, Ap3m1, Aph1b, Aplp2, Appbp2, Appl1, Arap3,
Arfip2, Arhgap20, Arhgap26, Arhgap29, Arhgap35, Arhgap42, Arhgap6, Arhgef9, Arid1b, Arid4b, Arl10, Arpp19, Arrdc3, Asap1, Asb11, Asb12, Asphd2, Astn2, Atg13, Atg2b, Atg4c, Atg9b, Atp13a3, Atp6v1a, Atrx,
Atxn1, Atxn7, Atxn7l3b, Bace1, Bag5, BAGE2, BAGE3, Baiap2l1, Baz2b, Bbip1, Bcap29, Bcar1, Bcl7a, Bcl9l, Best3, Bhlhb9, Bicd2, Bltp3b, Bmf, Bmpr2, Brms1l, Brwd1, Bst1, Btbd1, Btrc,
C11ORF87, C15ORF62, C1ORF21, C1ORF52, C1qtnf2, C20ORF203, C3ORF20, C3ORF33, C3ORF70, C5ORF46, C5ORF63, C6ORF120, C8ORF37, C8ORF44, C9ORF163, C9ORF84, Ca14, Cacna1c, Cacna1e, Cacna2d2, Cacnb2, Cacng3, Cadps, Calcr, Calm1,
Camk4, Camkk2, Caml, Camsap2, Camta1, Capstert, Capza1, Casc3, Cbl, Cbln2, Cbln3, Cbx2, Ccdc117, Ccdc141, Ccdc186, Ccdc39, Ccdc59, Ccdc71l, Ccdc85c, Ccdc88a, Ccdc91, Ccer1, Ccnd3, Ccnt2, Ccny,
Ccser1, Cd47, Cd53, Cd6, Cd84, Cdc37l1, Cdca7, Cdcp1, Cdh13, Cdip1, Cdk18, Cdrt4, Cebpg, Celf1, Celsr3, Cemip2, Cep41, Cep63, Cers3, Cers6, Cfap57, Cgnl1, Chac1, Chn1, Chrdl1,
Cideb, Cilp, Cimap3, Ckap2, Cldn18, Clk2, Clmn, Clstn1, Clvs1, Cmtm6, Cndp1, Cnksr3, Cnst, Cntn2, CNTNAP5, Cntrl, Col5a2, Coro2b, Cpeb1, Cpeb4, Cpped1, Cpsf6, Creb1, Crebl2, Crebzf,
Crkl, Crym, Csnk1g1, Cspg5, Csrnp3, Ctbp1, Ctbp2, Ctdspl2, Ctnna1, Ctns, Ctps1, Ctps2, Cul3, Cul5, Cyfip2, Cygb, Cyp2u1, Cyp51, Cyyr1, D630045J12Rik, Daam2, Dcaf17, Dcaf7, Dcakd, Dcbld2,
Dctn6, Dcun1d2, Dcun1d5, Ddx28, Degs2, Dek, Desi1, Desi2, Dgkg, Dgki, Dhh, Dhx33, Dhx8, Dido1, Dio2, Dip2b, Disc1, Dlg3, Dlg5, Dlst, Dmrt1, Dnajc3, Dnajc6, Dnal1, Dnm3,
Dpy19l4, Dpysl2, Dram2, Dtwd1, Dusp3, Dusp4, Dync1li2, Dyrk1a, Edc4, Ednrb, Egfr, Ehd3, Eid2b, Eif1ax, Eif5a2, Elfn2, Elk4, Ell2, Elmo2, Eml6, Enc1, Entpd7, Entrep2, Epb41, Epb41l3,
Epha5, Epm2aip1, Epn2, Epo, Erbb3, Erc1, Ereg, Eri1, Erich3, Ermap, Ero1b, Errfi1, Esco2, Esrrg, Etv1, F11, Fa2h, Fam120c, Fam131b, Fam133b, Fam168b, Fam20b, Fam217b, Fam3c, Fam76b,
Fam91a1, Fanca, Fastkd2, Fat1, Faxc, Fblim1, Fbn2, Fbxo10, Fbxo28, Fbxo32, Fbxo36, Fbxo40, Fcamr, Fchsd1, Fermt2, Ferry3, Fgd4, Fgf13, Fgf7, Fgf9, Fgl2, Flg2, Flrt3, Flt1, Flywch1,
Fnip2, Fnta, Foxk2, Foxm1, Foxn3, Frmpd4, Frs2, Fshb, Fshr, Fus, Fut1, Rufy3, Gabra1, Gabra3, Gabra4, Gabra6, Gabrb1, Gabrb2, Galnt17, Gan, Garin1a, Gbp2b, Gbp3, Gca, Gcc2,
Gcg, Gdf10, Gdnf, Gfpt1, Ggh, Ggnbp2, Gjb2, Gldn, Glg1, Glis3, Glra3, Gls, Glud1, Glul, Gnal, Gnb1, Gng12, Gng4, Golgb1, Golph3, Gpatch2l, Gpd1l, Gpm6a, Gpm6b, Gpr62,
Gpr82, Gpr85, Gprin1, Gpsm2, Gpsm3, Gpx8, Grb10, Grem1, Grin2a, Grip2, Grk3, Grm3, Grsf1, Gspt1, Gtf3c4, Guca1b, Gxylt1, Hapln4, Haspin, Havcr1, Hcn1, Hdac4, Hdac9, Heph, Hic1,
Hic2, Hltf, Hmbs, Hmga2, Hmgcr, Hmgxb4, Hnf4a, Hnrnpc, Hnrnpul1, Hook1, Hoxd3, Hr, Hsf5, Htt, Hycc1, Dap, Ids, Ifrd1, Igdcc3, Igf1r, Igf2bp1, Igfbp1, Iglon5, Ikbip, Ino80,
Ino80d, Inpp4b, Ints14, Ip6k2, Iqce, Iqch, Iqcj, Iqck, Iqsec1, Iqsec3, Isx, ISY1-RAB43, Itga11, Itgb4, Itpripl2, Jade1, Jaml, Jarid2, Kat6a, Katnal1, Kcna1, Kcnh8, Elk3, Kcnip2, Kcnj2, Kcnk2,
Kcnma1, Kcnn3, Kctd10, Kctd11, KIAA0825, KIAA1147, KIAA1324L, Kif14, Kif1a, Kif1b, Kif21b, Kitl, Klb, Klf12, Klhl24, Klhl28, Klhl30, Klhl32, Klhl5, Kmt2a, Kmt5b, Kpna1, Kpna3, Krt9, Ksr2,
Kxd1, L3mbtl3, Lamc2, Lamp3, Larp4b, LCE2A, Ldlr, Lemd3, Leprotl1, Letmd1, Lgi2, Lgi4, Lhfpl2, Lims1, Lin52, Lipg, Lman1, Lmbrd2, Lnx2, Lpin1, Lpin2, Lpl, Lpp, Lrch1, Lrch2,
Lrp8, Lrrc59, Lrrfip2, Lrrtm3, Lsm14a, Luc7l2, Luzp1, Lysmd3, Fez1, Lzts1, M6pr, Macf1, Mad2l1, Maml1, Maml3, Man2b1, Manea, Map1b, Map2k7, Map3k7, Map4, Map7, Mapk1, Mapk8ip2, Marchf5, Marcks,
Masp1, Mast4, Matn1, Mbd2, Mbnl1, Mbtd1, Mcts1, Mcur1, Medag, Megf9, Meioc, Mettl16, Mfap3, Mff, Mfn1, MFSD4B, Mgat3, Mgp, Mib1, Mical3, Micos10, Micu3, Mid1ip1, Mief1, Mier1,
Miga1, Minar1, Mis18a, Mkln1, Mkrn1, Mlf2, Mmadhc, Mob3b, Mon1b, Mon2, Pfn2, Mpped2, Mr1, Mre11a, Mrps25, Ms4a1, Msc, Msi1, Mthfr, Mtmr3, Mtss1, Mturn, Mvd, Mycl, Myef2,
Myh9, Myo10, Myo3a, Myo3b, Myo5b, Myod1, N4bp1, Naa38, Nacc2, Nadk2, Nags, Naif1, Nap1l1, Napa, Napb, Nav1, Nbea, Ncoa7, Ndor1, Neb, Nebl, Nek9, Neurod4, Nexmif, Nf1,
Nf2, Nfe2, Nfe2l1, Ngef, Nhlrc3, Niban1, Nkx3-1, Nlrp1a, Nmnat3, Nolc1, Notch1, Notch2, Notch4, Nprl3, Npy2r, Nr1d2, Nr2c1, Nr3c1, Nrip1, Nsd2, Nsd3, Nsmce2, Nsun7, Ntm, Ntsr1,
Nucks1, Nudcd3, Nudt4, Nxpe3, Ocrl, Ogt, Ola1, Olfm1, Olfm3, Olfml2a, Opcml, Oprm1, Osbpl10, Osbpl11, Otub2, P2rx2, P2ry13, Pafah1b2, Palld, Papss2, Parg, Parp8, Pax7, Pcdh11x, PCDH11Y,
Pcdh17, Pcdhac1, Pcgf5, Pcid2, Pclo, Pctp, Pdap1, Pde11a, Pde3b, Pde4d, Pdgfrb, Pdk3, Pdlim5, Pdp2, Pdpn, Pdpr, Pds5a, Pea15a, Peg10, Peg3, Pggt1b, Pgp, Pgr, Phf20l1, Phf21b,
Phf24, Phip, Phlda3, Phtf1, Phyhip, Pi15, Pi4kb, Pias3, Piezo2, Pigk, Pigo, Pik3r3, Pimreg, Pip4k2a, Pitpnm2, Pkib, Pkn3, Plagl1, Plcxd3, Pld1, Plod3, Plpp3, Plxdc1, Pmepa1, PNLIPRP3,
Pnma3, Poc1b, Pogk, Poglut1, Pogz, Pomt2, Ppara, Ppm1a, Ppm1h, Ppp3ca, Ppp4r4, Ppt1, Prdm4, Prkca, Prkch, Prkd3, Prlr, Procr, Prpsap2, Prr14l, Prr29, Prrx1, Prss12, Prss22, Prss23,
Psd3, Psip1, Psma5, Ptafr, Ptges, Ptk7, Ptp4a2, Ptpn1, Ptpn14, Ptpn20, Ptpn7, Ptprc, Ptprd, Ptpre, Ptprt, Pttg1ip, Pum1, Purg, Pxdn, Qrsl1, Rab14, Rab23, Rab43, Rab5b, Rab5c,
Rab6a, Rad21, Rad51d, Ralgapb, Ranbp2, Rangap1, Rap2a, Rapgef5, Raph1, Rasal2, Rasgef1a, Rasl12, Rassf3, Rbm33, Rbm4, Rbm46, Rbms2, Rbms3, Rbpms, Rfx7, Rgl1, Rgl2, Rgs6, Rgs9bp, Rhob,
Rhobtb3, Rimbp3, RIMBP3B, RIMBP3C, Rimklb, Rlim, Rmdn2, Rnd2, Rnd3, Rnf139, Rnf19a, Rnf38, Rnf6, Rnmt, Robo2, Rprd2, Rps6ka1, Rrp15, Rsbn1, Rtkn2, Rtp1, Rundc3b, Runx1, Runx3, Rxfp3,
S1pr3, Sacs, Samd4b, Samd8, Sash1, Saxo6, Sc5d, Scai, Scamp1, Scfd2, Scn3b, Scnm1, Scrn3, Sdcbp2, Sec24c, Selplg, Sema6a, Sema6c, Sepsecs, Septin9, Sertm1, Sestd1, Set, Setd7, Sfrp1,
Sfrp2, Sgcd, Sgms1, Spp1, Sh2d4a, Sh2d5, Sh3bgrl3, Sh3bp4, Sh3tc2, Shank3, Shc3, Shc4, Shisa3, Shisa5, Shisa6, Sik3, Sim1, Sin3a, Ski, Skic3, Slain1, Slc1a1, Slc23a1, Slc24a2, Slc25a15,
Slc25a32, Slc25a48, Slc26a1, Slc2a12, Slc30a8, Slc31a1, Slc35a4, Slc35a5, Slc35f1, Slc36a1, Slc38a1, Slc40a1, Slc44a1, Slc4a10, Slc4a4, Slc5a3, Slc5a8, Slc6a12, Slc6a17, Slc6a2, Slc6a6, Slc7a14, Slc7a2, Slc8a1, Slc9a4,
Slfn5, Slitrk4, Slitrk5, Smad4, Smad9, Smc1a, Smcr8, Smim12, Snai1, Snap29, Sntb1, Snx1, Snx16, Snx24, Snx27, Sorbs2, Sorl1, Sowaha, Spag9, Spata18, Speg, Spin1, Spns2, Spock2, Spock3,
Sprtn, Spry1, Spry4, Sptan1, Sptlc2, Spty2d1, Srsf2, Ssh1, Sspn, Ssr3, Sstr1, Ssx2ip, St3gal6, St6galnac6, St8sia1, Stag2, Stat3, Stau1, Stn1, Strbp, Stx17, Stx6, Stxbp5, Stxbp5l, Sulf2,
Suz12, Sv2b, Swap70, Sybu, Syde2, Syngap1, Synrg, Sypl2, Syt16, Syt6, Syt9, Tada1, Tanc2, Tatdn2, Tax1bp3, Tbl1x, Tbl1xr1, Tbr1, Tbx3, Tceal8, Tead1, Tef, Tenm1, Tent5c, Tex14,
Tex2, Tfdp2, Thbd, Thoc2, Thrb, Thsd7a, Tjp1, Tlk1, Tll2, Tlx1, Tmc5, Tmcc3, Tmco1, Tmed10, Tmem106a, Tmem135, Tmem164, Tmem167b, Tmem170b, Tmem201, Tmem225, Tmem263, Tmem33, Tmem40, Tmem63a,
Tmem80, Tmigd1, Tmprss15, Tmtc3, Tnn, Tnrc6a, Tnrc6b, Tor1aip1, Tpd52, Tram2, Trarg1, Treml4, Tril, Trim17, Trim2, Trim25, Trim37, Trim45, Trim66, Trim9, Trip11, Trmt9b, Trp53i11, Trpc6, Trpm3,
Trps1, Trub1, Tsc22d2, Tshz3, Tsn, Tspan3, Ttc1, Ttc14, Ttc19, TTC30A, Ttc7b, Ttf2, Tubb1, Tubb4a, TVP23C-CDRT4, Txn1, Txndc12, Uba6, Ube2j2, Ube2l3, Ube2ql1, Ube2w, Ube4b, Ubqln2, Ubqln4,
Ubr3, Ubxn4, Uck2, Unc13c, Unc5c, Unc80, Uqcc1, Uqcrb, Usb1, Usp15, Usp45, Usp46, Usp53, Usp7, UTP14C, Utp20, Utrn, Vamp2, Vangl1, Vapa, Vasn, Vat1l, Vcl, Vcp, Vcpip1,
Vcpkmt, Vdac2, Vma21, Vps45, Vstm4, Wdfy3, Wdr20, Wdr26, Wipf1, Wipi1, Wnk2, Wnk3, Wnt16, Wscd1, Wwtr1, Xiap, Xpo4, Xrra1, Yes1, Yipf6, Ykt6, Ythdf3, Zbtb1, Zbtb21, Zbtb34,
Zbtb37, Zbtb41, Zbtb5, Zbtb7a, Zcchc24, Zdhhc17, Zdhhc21, Zdhhc3, Zdhhc9, Zeb2, Zfp148, Zfp185, Zfp2, Zfp24, Zfp3, Zfp322a, Zfp329, Zfp365, Zfp382, Zfp512b, Zfp526, Zfp608, Zfp609, Zfp652, Zfp654,
Zfp672, Zfp710, Zfp740, Zic1, Zic3, Zmat3, Zmiz1, ZNF236, ZNF384, ZNF45, ZNF470, ZNF544, ZNF831, Zxdc, Zyg11b, Zzz3
